Organism: Homo sapiens
Source: Enrichr library DepMap CRISPR GeneDependency CellLines 2023
Set type: genes whose CRISPR knockout reduces the fitness of a cancer cell line
Resource: https://depmap.org/

Genes (327):
THAP3, ARPC2, HIKESHI, HEATR3, TOX4, CCDC39, CLCC1, ICE2, TPRKB, PTTG1, RNASEH2C, RBIS, FAM229A, IREB2, H4C7, CTC1, STK40, PPP1R1B, ADAT3, CRACD, CENPF, ASCC3, OLA1, ADAMTS4, CITED4,
MAPKAP1, ORC3, ZNF622, NAV1, SCG5, KNTC1, TAF6L, CEP55, OR4C46, GOLGA8R, PCM1, POLE4, NSMCE1, UQCR11, LST1, CDCA2, CNPY2, MT2A, TRIM9, RBSN, KMT2B, EXOC2, GOT2, VOPP1, TXNRD1,
LAGE3, TSC22D2, CCDC43, SLX9, FERMT2, PABIR1, LENG8, PIK3R4, SUZ12, MRPS31, RALBP1, DRG1, CUL2, SLC16A1, ATP5MC2, SEPHS2, MRE11, EEF1D, RAB1A, NFRKB, SDF2L1, CABCOCO1, CAB39, EIF3L, CYFIP1,
HEXIM1, ITGB1, BIRC6, GOLT1B, GLRX3, EIF5B, WDR4, RGP1, DEFB129, SLX4, CLK2, LRP1B, BTAF1, FBXO41, APH1A, H1-2, INHBE, GATA4, TKT, CEND1, SLC30A7, CCDC87, ZBTB12, AIFM1, IRS2,
DOLK, HSP90AB1, TAFAZZIN, C18ORF21, STK3, RAC3, CSH2, ADH5, IGLON5, SINHCAF, SERF2, USP33, TADA2A, MAPK1, SEC24A, GJC1, MRPS25, PIGY, DAZL, RNF40, SLC39A10, DNM3, ATXN10, ZNF366, BRMS1,
EXT2, RBM10, SEPTIN14, PYURF, HSF1, RFK, MED7, PCBD2, NPB, UBE2H, SETD2, ALG10B, FURIN, LTN1, KBTBD2, AURKAIP1, OR4K1, USP1, SCRN2, UBR5, MATR3, RIF1, MAP2K1, UBE2J2, LCN10,
NSMCE2, KMT2D, CLDN6, DPH2, ZSWIM8, SLC25A5, FNDC3B, WDR48, WSB2, UBA6, PIGV, MSI2, DSTN, SERPINB6, RBM12, KCNJ9, MGA, RCOR1, ZEB1, IMPDH2, RAPH1, TOMM70, LDB1, SLC25A26, OR6C6,
CEPT1, SUB1, SREK1, FADD, GGA3, CIAO2A, MCMBP, UBE2V1, HNRNPA1L2, H2BC3, PTK6, NFE2L3, BPNT1, ZNF593, DNAJC19, PCNX3, NME2, ITGAV, MIX23, KRAS, OR2T8, ATP5MK, CIMIP2A, BRD7, TRIM47,
ENDOG, VPS54, ABHD11, OR10A4, NDUFA6, EP300, MARCHF5, NFKBIE, COX10, EXT1, WHAMM, MRPL50, CORO1C, TBX2, ENO1, C9orf78, COQ2, ARL10, SOWAHC, UBE2Q1, BMPR1A, SETDB1, CTAGE9, IPPK, COASY,
AKTIP, SLC35B2, EXTL1, GFM1, KLHDC8A, GCSH, ATP5MC1, MMGT1, TRMT6, ZFP69, ENSA, HOXC9, HK2, RAB11A, UGT2B11, YEATS2, ME1, KIF14, TRIP13, ZFC3H1, ZZZ3, PGP, CPAMD8, KDM8, GSTM4,
ATP5PO, MT1A, CDS2, RNF2, DICER1, GET4, MDM4, NGLY1, VMA21, TUBD1, SLC2A1, B4GALT7, TSEN34, GNG5, GGT5, CDIN1, USP32, H2AC25, ARHGEF5, H1-8, FAM168A, CHIT1, MRPL18, RAB6A, NABP2,
AVPR1A, SRRD, DROSHA, NACA2, ERLIN1, KRTAP4-3, LIMD2, ARHGAP11A, FANCM, KRTAP10-9, MARCKS, IL18, FNDC10, SLMAP, ERCC6L, MRPL54, VEZT, XAGE3, EIF5AL1, AHCYL1, PPFIA1, SMARCA4, TUBE1, FOXO3B, CAND1,
MED19, ZNF580, CHD8, GOLGA6B, TFPT, SSBP3, ZRANB2, PDE12, XRCC2, ADNP, NUP35, MBTD1, KRTAP10-1, RTTN, LLPH, ARMC5, STT3A, SYNCRIP, WDR26, PTK2, UNC50, CREB1, ARHGAP27, NXT1, CABP4,
RHOF, PNKP

Set: LS
